Organism: Homo sapiens
Source: PANTHER Pathway, Enrichment Map gene sets

Genes (6):
DCAKD, PANK1, PANK2, PANK3, PANK4, PPCS

Pathway: Coenzyme A biosynthesis
Identifier: P02736
